microRNA set: SERINC1
Species: Homo sapiens
Database: miEAA, NPInter mature

microRNAs (138):
hsa-miR-524-3p, hsa-miR-196a-3p, hsa-miR-549a-3p, hsa-miR-3164, hsa-miR-376a-5p, hsa-miR-16-2-3p, hsa-miR-1253, hsa-miR-410-3p, hsa-miR-3115, hsa-miR-146a-3p, hsa-miR-1303, hsa-miR-744-3p, hsa-miR-499a-3p, hsa-miR-4282, hsa-miR-3133, hsa-miR-21-3p, hsa-miR-7-1-3p, hsa-miR-422a, hsa-miR-15a-3p, hsa-miR-92a-1-5p, hsa-miR-548p, hsa-miR-320c, hsa-miR-342-3p, hsa-miR-9-3p, hsa-miR-520b-3p,
hsa-miR-590-3p, hsa-miR-7-2-3p, hsa-miR-23a-3p, hsa-miR-1290, hsa-miR-548x-3p, hsa-miR-1305, hsa-miR-877-3p, hsa-miR-149-3p, hsa-miR-320e, hsa-miR-490-3p, hsa-miR-205-3p, hsa-miR-377-3p, hsa-miR-30a-3p, hsa-miR-23b-3p, hsa-miR-2110, hsa-miR-3147, hsa-miR-182-3p, hsa-miR-28-3p, hsa-miR-195-3p, hsa-miR-539-5p, hsa-miR-3145-3p, hsa-miR-4256, hsa-miR-10a-3p, hsa-miR-429, hsa-miR-588,
hsa-miR-19a-3p, hsa-miR-219a-2-3p, hsa-miR-449b-3p, hsa-miR-1260b, hsa-miR-19b-1-5p, hsa-miR-1226-3p, hsa-miR-32-3p, hsa-miR-543, hsa-miR-126-3p, hsa-miR-3146, hsa-miR-186-3p, hsa-miR-200a-3p, hsa-miR-4284, hsa-miR-548t-5p, hsa-miR-634, hsa-miR-3163, hsa-miR-466, hsa-miR-15b-3p, hsa-miR-2278, hsa-miR-1283, hsa-miR-19b-2-5p, hsa-miR-181c-3p, hsa-miR-4259, hsa-miR-320b, hsa-miR-339-3p,
hsa-miR-520f-3p, hsa-miR-181b-5p, hsa-miR-338-3p, hsa-miR-520e-3p, hsa-miR-3185, hsa-miR-550a-3p, hsa-miR-138-2-3p, hsa-miR-340-3p, hsa-miR-664a-3p, hsa-miR-4262, hsa-miR-34c-3p, hsa-miR-545-3p, hsa-miR-181d-5p, hsa-miR-520g-3p, hsa-miR-3065-3p, hsa-miR-1260a, hsa-miR-624-3p, hsa-miR-381-3p, hsa-miR-365a-3p, hsa-miR-761, hsa-miR-130a-3p, hsa-miR-155-3p, hsa-miR-187-3p, hsa-miR-30e-3p, hsa-miR-34a-3p,
hsa-miR-378a-3p, hsa-miR-300, hsa-miR-183-3p, hsa-miR-200c-3p, hsa-miR-200b-3p, hsa-miR-3123, hsa-miR-4325, hsa-miR-181a-3p, hsa-miR-320d, hsa-miR-382-3p, hsa-miR-3157-5p, hsa-miR-323a-3p, hsa-miR-452-3p, hsa-miR-449a, hsa-miR-374b-3p, hsa-miR-488-3p, hsa-miR-653-5p, hsa-miR-141-3p, hsa-miR-214-3p, hsa-miR-4275, hsa-miR-367-3p, hsa-miR-1286, hsa-miR-944, hsa-miR-619-3p, hsa-miR-935,
hsa-miR-378c, hsa-miR-942-5p, hsa-miR-138-1-3p, hsa-miR-513a-3p, hsa-miR-3160-3p, hsa-miR-1302, hsa-miR-4257, hsa-miR-607, hsa-miR-625-3p, hsa-miR-520h, hsa-miR-1281, hsa-miR-520c-3p, hsa-miR-320a-3p
